THAP5 (THAP domain containing 5)
Homo sapiens, ChEA3 tissue library, skin

Content: genes co-expressed with the factor in samples of this tissue

Co-expressed genes (300):
NDUFA5, SPAG16, ZNF677, CDC42SE2, EIF4E, HYCC2, HNRNPH1, ZNF548, TRA2A, TSNAX, MTHFD2L, ZFAND6, PCMTD1, ZC2HC1A, PPP1R2, MAT2B, SLC25A30, HDIP1, ZFP14, TMEM106B, SNIP1, CH507-9B2.9, VBP1, FAM204A, MOB1B,
RAB2B, SLC35A3, HACE1, FAM153B, RAB1A, TM2D1, GLCCI1, RAB21, SMIM14, RAB14, CLPX, CDC37L1, SIAH1, GLB1L3, KIF3A, PREPL, YTHDC1, FAM153A, FAM221A, REST, GABPB2, RPL23, PAQR3, YTHDF2, ZNF273,
MEAF6, TRAPPC6B, ANKRD46, CA13, TFAP2C, USP6, ETFBKMT, LRIG2, STXBP3, ZRANB2, MKRN1, SRGAP2C, SEH1L, FBXO3, AC025335.1, PRKAA1, TMEM168, PM20D2, ZBTB18, SMNDC1, ZBTB25, FAM76B, UVSSA, C2orf69, NADK2,
TNFRSF13C, ZBTB43, CLCN3, PANK1, CNTD1, TSPAN13, RAB6A, LYRM7, ZNF431, ABHD18, POLR2M, KMT2E, PPP4R3A, PGGT1B, SRRM1, OBI1, CLINT1, HOOK3, CCDC152, NACA4P, MYB, CLDND1, SVIP, CARNMT1, UBE2B,
C11orf71, ARHGAP12, MANSC1, IER3IP1, XK, CHPT1, PSMD5, PDCD4, MAP4K5, CLDN8, CNTNAP3B, NPY1R, CTD-2287O16.1, LRRC1, USP32P1, FBXW7, CEP44, ID4, YIPF6, EEF1AKMT2, GIPC2, BCAP29, ACADL, KCTD18, CNOT7,
CTDSPL2, ALG13, OARD1, FAM135A, PRRC1, MMD, ZBTB6, CD1A, CTD-2290C23.1, ZNG1F, RFFL, RUFY2, MYLK4, TTC32, RWDD4, OTUD1, LSM11, PEX13, RCOR3, AC005251.3, CD1E, ZNF772, KIF21A, RIOX2, PPP6C,
SUMO1, BKGD, AP1AR, CEP43, PLEKHF2, VPS36, RP1-278E11.3, SLC22A5, MRPL42, GPALPP1, NUDT4, H3-3B, RAB18, GABARAPL2, NAP1L2, EVI5, TRIT1, PLEKHA1, VPS26A, L3MBTL4, MRFAP1L1, EXOSC6, RP11-569G9.7, LNPK, HIPK1,
ZNF99, ZNF345, TIFA, TMBIM4, TMEM65, RP11-35D5.4, TMEM144, SLC22A3, ZNF774, COIL, PPM1B, MBNL2, MIER3, BTC, ZNF224, CD9, SMIM13, CAPZA2, PIAS2, SLC30A9, CPEB2, MAGT1, RNF149, OR7D2, SCAI,
ARGLU1, BLOC1S2, CARD8, COX18, LSM8, NHLRC2, PHYHIPL, P2RY1, N4BP2L1, SH3BP2, MSL2, C1orf56, NACA3P, CPEB3, CCNT1, AFTPH, RALA, EAF1, DNAJB14, ARID4B, SLC25A40, GTPBP10, STYX, YTHDC2, RAB40B,
NAB1, HECA, ZNF829, CACNB2, TMED2, TPH1, ANKRD42, RMI1, SLC15A1, LSM14A, NEIL2, GATM, PLEKHA3, ATF1, RUNDC3B, RSBN1L, GCH1, PEX11B, TAPT1, ZNF891, SMARCAD1, EGLN1, RP11-504P24.3, TMX1, OCLN,
SDE2, GRAMD1C, AADACL2, MBIP, AK7, ZNF681, CHMP5, RALYL, VAPA, RETREG1, THUMPD1, SLC25A16, ZC3H11A, ZNF550, NHLRC3, RPS6KA5, IKZF5, ARHGEF35, ANKRD13C, RORB, SHOC2, SHTN1, SLC19A2, MBTD1, NEBL,
BRWD3, STAU2, CMPK1, PRDM1, KCTD6, MIGA1, SLITRK2, CBR4, NPTN, CFAP68, GTF2A1, DPP8, PCMTD2, GSG1, BCL11B, PCNP, LMBRD2, PRIMPOL, IMPACT, RLIG1, ZC3H8, DDX25, ACBD3, CLDN16, P2RY14
